Organism: Sus scrofa
Source: Gene Ontology annotations
Aspect: biological process
Evidence codes: IBA biological aspect of ancestor; IEA electronic annotation

Genes annotated directly: involved in, IBA (7):
- A0A286ZLI7
- A0A287A642
- A0A287B6K9
- LOC100521998 (retinoic acid early transcript 1E-like)
- LOC106508817 (retinoic acid early transcript 1E-like)
- PVR (PVR cell adhesion molecule)
- ULBP1 (UL16 binding protein 1)

Genes annotated directly: involved in, IEA (11):
- CD2 (CD2 molecule)
- CD226 (CD226 molecule)
- CEBPG (CCAAT enhancer binding protein gamma)
- GZMB (granzyme B)
- KIF5B (kinesin family member 5B)
- KLRK1 (killer cell lectin like receptor K1)
- NFKBIZ (NFKB inhibitor zeta)
- PIK3CB (phosphatidylinositol-4,5-bisphosphate 3-kinase catalytic subunit beta)
- PIK3R1 (phosphoinositide-3-kinase regulatory subunit 1)
- PLEKHM2 (pleckstrin homology and RUN domain containing M2)
- VAV1 (vav guanine nucleotide exchange factor 1)

Further genes annotated to more specific terms (2):
VAMP7, CORO1A

GO term: natural killer cell mediated cytotoxicity
The directed killing of a target cell by a natural killer cell through the release of granules containing cytotoxic mediators or through the engagement of death receptors.
Identifier: GO:0042267
Synonyms: natural killer cell mediated cell death; natural killer cell mediated cell killing; NK cell mediated cell death; NK cell mediated cell killing; NK cell mediated cytotoxicity
Parent terms: is a leukocyte mediated cytotoxicity; is a natural killer cell mediated immunity
Child terms with annotated genes: natural killer cell degranulation (2)
